Penicillium freii: curated Gene Ontology annotations
Source: UniProt-GOA
Evidence codes: EXP inferred from experiment

NADPH-hemoprotein reductase activity (molecular function, GO:0003958)
- CYP505E4 (Self-sufficient cytochrome P450 monooxygenase CYP505E4): enables, EXP PMID:36607403

oxidoreductase activity, acting on paired donors, with incorporation or reduction of molecular oxygen, reduced flavin or flavoprotein as one donor, and incorporation of one atom of oxygen (molecular function, GO:0016712)
- CYP505E4: enables, EXP PMID:36607403
